# ZNF254 (zinc finger protein 254)

Organism: Homo sapiens
Source: ChEA3, ARCHS4 co-expression library
Content: the 300 genes whose expression follows the factor's most closely across public RNA-seq samples

Co-expressed genes (300):
MLLT11, FNBP1L, SOX11, NREP, SRP9, GSTA4, WSB1, CXADR, STMN1, TUBA1A, FZD3, HDAC2, RCN2, ZNF708, MARCHF6, RO60, SSBP2, SZRD1, CBX5, SOX4, TMSB15A, ENAH, MRPL42, CAPNS1, TIA1,
KLHL7, RAB1B, TTC3, PFN2, ZNF43, ZNF738, BTF3L4, CDH2, WNK3, PTBP2, NUCB1, UPF1, ZNF737, WDR1, DCC, PPP6R1, RUFY3, N4BP2, PCDHB2, CCDC90B, CHMP4B, ZNF91, SDF4, MINK1, U2AF2,
TMEM259, ZNF138, RAB35, TCEAL7, MAP2, GNB2, MOGS, TUBB3, KATNBL1, MGAT4B, ANXA11, ZC2HC1A, BAZ2B, ARHGDIA, RAB5C, OAZ1, MSMO1, MORF4L1, PPIP5K2, PPP1R9B, APH1A, ZNF292, LRRC49, PRKCSH, CTDNEP1,
MSANTD3-TMEFF1, TLN1, KDM5B, FLII, NELFB, TUBB2B, SUMO2, GRINA, ZNF260, SANBR, P4HB, CSRNP3, CEP170, ISY1-RAB43, TRIM36, FGF13, CENPB, ATXN7L3, ATAT1, CRMP1, ZNF532, ZNF675, ZNF195, ZNF286A, GANAB,
LAMP1, IRAK1, DAAM1, TLE5, OGFR, DPYSL2, GNAI2, CAPZB, PRKACA, HDGF, PGAP1, ZNF626, ABI2, PRPF19, DNM2, RPS6KA4, LRRC59, BAG6, TP53BP1, INF2, MYH9, IFT81, TMED9, GNG2, PNPLA6,
LASP1, ZNF431, NOVA1, AKT1, TULP4, TRAF7, DVL1, PFN1, LRP10, INPPL1, CLUH, NFE2L1, TMEM169, CSNK1G2, MAP1B, ZNF611, DNAJC5, SART1, ERF, EHBP1L1, ZDHHC15, NACC1, RER1, GDAP1, ETNK1,
MOB4, SH3BP5L, TFE3, TMSB15B, TUT4, MYEF2, ZNF124, MYO1C, TAGLN3, EIF4G1, INTS1, KLF16, PLEKHM2, BEX4, ZNF598, ZNF84, ZBTB7B, CD24, KIAA2013, SCAF1, SEC61A1, SHPRH, PKN1, FBRS, ORC4,
PCNX3, ESRRA, PTPA, SMARCAD1, CD200, TRIM2, EIF5A, GNB1, ZNF253, TAGLN2, ZNF677, TAOK2, SLC4A2, MAP7D1, MGAT1, PGAP6, ZYX, SBNO2, ZFHX4, SUGT1, CLASP2, MAGED4B, ZNF865, CSK, TPD52L2,
HNRNPL, MAP2K2, ZNF891, NOMO2, REXO1, YWHAQ, UBE2E3, MARCKS, ST8SIA2, ZMYM1, ACTN4, TCF12, SRSF3, UBE2Z, ZDHHC5, CORO1B, ACTN1, RUFY2, CAPN1, ARF3, BRWD1, ZNF117, HNRNPUL1, ARID2, ANXA6,
ZFAND6, PPP1R12C, ELF4, MTF2, CHPF2, CIC, PIEZO1, LRRC40, UBE2V2, EFHD2, TSPAN6, HNRNPUL2-BSCL2, EIF4E, NOP9, PRRC2A, SNRNP70, SEPTIN9, KIDINS220, ZNF585A, ERV3-1, MVP, LHFPL5, VBP1, CANT1, GSK3A,
EEF1D, GET1, ZNF644, ENY2, TET1, RBBP4, CLPTM1, RAPGEF1, NUDT11, AASDHPPT, NIBAN2, YKT6, ABHD17A, CRTAP, SUPT6H, MAPKAPK2, UBE2M, RANBP17, ACADVL, KIF1C, SBF1, CNOT7, PXN, PIK3R3, DPYSL5,
ANAPC2, MAFK, FSIP2, TRIM25, CREB1, ARRDC3, MSN, KLHL23, ARFGAP1, ACVR2A, INA, ARPC1B, CHD7, SRSF6, PCDHA4, GNAI3, ZNF286B, LMF2, FURIN, MAPK10, ATP1A1, SCRIB, LNPK, ADAM15, PKM
